Organism: Homo sapiens
Source: Orphanet rare diseases and associated genes

Associated genes (1):
- OCLN (occludin): disease-causing germline mutation(s) (loss of function), PMID:20727516

Disease: Pseudo-TORCH syndrome type 1
Congenital intrauterine infection-like syndrome is characterised by the presence of microcephaly and intracranial calcifications at birth accompanied by neurological delay, seizures and a clinical course similar to that seen in patients after intrauterine infection with Toxoplasma gondii, Rubella, Cytomegalovirus, Herpes simplex (so-called TORCH syndrome), or other agents, despite repeated tests revealing the absence of any known infectious agent.
Identifier: ORPHA:1229
Parent terms: is a Syndrome with microcephaly as a major feature; is a Multiple congenital anomalies/dysmorphic syndrome-intellectual disability; is a Genetic multiple congenital anomalies/dysmorphic syndrome-intellectual disability
